Organism: Homo sapiens
Source: Enrichr library DisGeNET
Set type: genes associated with a disease
Resource: https://www.disgenet.org

Genes (1505):
MARCHF3, SEPTIN9, A2M, AAA1, AAAS, ABCA1, ABCA4, ABCB6, ABCC1, ABCC11, ABCC8, ABCG1, ABCG2, ABCG5, ABCG8, ABO, ACACB, ACAD8, ACADSB, ACE, ACE2, ACP1, ACP3, ACSL1, ACTB,
ACTL8, ACVR2B, ADA, ADAM10, ADAMTS9, ADAMTSL3, ADCY5, ADCYAP1, ADD1, ADH1B, ADH1C, ADIPOQ, ADIPOR1, ADIPOR2, ADM, ADORA1, ADORA2A, ADORA2B, ADRA2A, ADRA2B, ADRB1, ADRB2, ADRB3, AFP, AGER,
AGFG1, AGPAT2, AGRP, AGT, AGTR1, AHSA1, AHSG, AIMP2, AIP, AIR, AIRE, AKR1A1, AKR1B1, AKT1, AKT2, ALAS1, ALB, ALCAM, ALDH2, ALKBH1, ALMS1, ALOX12, ALOX15, ALPK1, AMBP,
AMOT, ANGPT1, ANGPT2, ANGPTL2, ANGPTL3, ANGPTL6, ANKRD2, ANPEP, ANXA2, AOC2, AOC3, APC, APCS, APLN, APLNR, APMAP, APOA1, APOA2, APOA4, APOA5, APOB, APOC3, APOE, APOH, APOL1,
APOL3, APOM, APP, APPL1, APRT, AQP1, AQP2, AQP4, AR, ARHGAP22, ARMC5, ARNT, ARTN, AS3MT, ASAP1, ASAP2, ASIP, ATF3, ATM, ATN1, ATP12A, ATP2A2, ATP2A3, ATP2B1, ATP2C1,
ATP5PF, ATP6AP2, AVP, AVPR1A, AVPR1B, B2M, B3GAT1, BACE1, BACH2, BAX, BAZ1B, BBS1, BBS4, BCHE, BCL10, BCL11A, BCL2, BCL2L1, BCR, BDKRB1, BDKRB2, BDNF, BEST1, BGLAP, BICC1,
BLK, BLZF1, BMAL1, BMF, BMP4, BMP6, BMP7, BMPR2, BNC2, BNIP3L, BRCA1, BRCA2, BRS3, BSCL2, BTC, BTN2A1, BUB1, BW22, BW56, C1QTNF12, C2, C20orf181, C2CD4A, C2CD4B, C3,
CA1, CA2, CABIN1, CAD, CALCA, CAPN10, CAPN3, CARD16, CARS1, CARTPT, CASP3, CASP8, CASQ1, CASR, CAST, CAT, CAV1, CAV3, CAVIN1, CBLB, CBLIF, CBLL2, CBS, CCK, CCL11,
CCL2, CCL20, CCL4, CCL5, CCN1, CCN2, CCN3, CCR2, CCR5, CD101, CD163, CD1D, CD27, CD274, CD276, CD2AP, CD34, CD36, CD38, CD40, CD40LG, CD44, CD52, CD59, CD68,
CD80, CD86, CDC123, CDH23, CDK2, CDK4, CDK5, CDKAL1, CDKN1A, CDKN1B, CDKN1C, CDKN2A, CDKN2B, CDKN2B-AS1, CDKN3, CEBPA, CEBPB, CEL, CERS2, CERT1, CETP, CFB, CFH, CFTR, CHAT,
CHDH, CHGA, CHRM3, CHRNA4, CHST3, CIAO1, CIB2, CIDEC, CIRSR, CISD2, CISH, CLEC16A, CLIP1, CLIP2, CLOCK, CLPS, CLU, CNBP, CNDP1, CNIH2, CNR1, CNTF, CNTLN, COL1A1, COL6A3,
COL9A3, COMT, COP1, COQ9, CP, CPE, CPT1A, CR2, CREBBP, CRH, CRK, CRP, CRTC2, CRY1, CRYZ, CSF2, CSF3, CSN2, CST3, CST7, CSTA, CTF1, CTLA4, CTNNB1, CTNS,
CTRB1, CTSB, CTSC, CTSD, CTSL, CUBN, CUX1, CUX2, CX3CR1, CXCL10, CXCL12, CXCL5, CXCL8, CXCL9, CXCR1, CXCR3, CXCR4, CYB5R4, CYBA, CYBB, CYC1, CYGB, CYP11B2, CYP1A1, CYP24A1,
CYP2B6, CYP2C19, CYP2C9, CYP2E1, CYP2J2, CYP3A4, CYP7A1, CYP8B1, DACH1, DAPK1, DAPK3, DBA2, DBNL, DBP, DCAF1, DCAF17, DCAF7, DCN, DDAH2, DDIT3, DDX39A, DDX39B, DEAF1, DECR1, DEFA1,
DEFA3, DEFB1, DEGS1, DGCR2, DHH, DHPS, DHX40, DIANPH, DIO2, DIP, DKK1, DLD, DMD, DMPK, DNAH8, DNAJC3, DNASE1, DNM2, DOCK11, DOCK8, DPP4, DPT, DROSHA, DSPP, DUOX1,
DUOX2, DUSP9, DUT, DYM, EBAG9, EBF2, EDN1, EDNRA, EEA1, EEF1A2, EFEMP1, EGFR, EGR1, EHMT1, EIF2AK3, EIF2S1, EIF2S2, EIF2S3, EIF3K, EIF4EBP1, EIF4EBP2, EIF5A, ELAVL2, ELMO1, ELOVL4,
ELP5, ENO2, ENPP1, ENTPD1, ENY2, EPHX2, EPO, ERN1, ERRFI1, ERVK-18, ESM1, ESR1, ETS1, ETV3, ETV5, EZH2, EZR, F11R, F2, F3, F5, F7, FABP2, FABP4, FADD,
FADS1, FAF1, FANCC, FAS, FASN, FAT1, FBN2, FBXO25, FBXO32, FBXW7, FBXW8, FCGRT, FEV, FFAR1, FFAR4, FGB, FGF13, FGF19, FGF2, FGF21, FGFR4, FGR, FH, FHL2, FKBP5,
FLAD1, FLG, FLNA, FLT3, FMO3, FN1, FN3K, FOS, FOXA2, FOXC2, FOXD3, FOXM1, FOXO1, FOXO4, FOXO6, FOXP3, FRMD3, FSHMD1A, FST, FTO, FXN, FXYD2, G6PC1, G6PC2, G6PD,
GAA, GABPA, GAD1, GAD2, GAL, GALNT3, GAPDH, GAST, GATA3, GATA4, GATA6, GATM, GC, GCG, GCGR, GCH1, GCK, GCKR, GDE1, GDF15, GDNF, GEM, GFAP, GFER, GFPT1,
GGT1, GGT2P, GGTLC1, GGTLC3, GGTLC4P, GGTLC5P, GH1, GHR, GHRL, GHSR, GIMAP5, GIP, GIPR, GIT2, GJA1, GJA4, GJA5, GJB3, GJB4, GK, GLIS3, GLO1, GLP1R, GLUL, GNAO1,
GNAS, GNB3, GORASP1, GOT2, GP6, GPBAR1, GPER1, GPIHBP1, GPR101, GPR119, GPR162, GPT, GPX1, GPX3, GRAP2, GREM1, GRHL1, GRIA2, GRK2, GRM2, GSK3B, GSTA1, GSTA4, GSTM1, GSTP1,
GSTT1, GTPBP4, GUSB, GYPA, GYPB, GYPE, HABP2, HAMP, HAVCR1, HBA1, HBG2, HCAR2, HCAR3, HCCS, HCLS1, HCRT, HDAC2, HDAC3, HECTD4, HFE, HGF, HHEX, HIF1A, HJV, HK2,
HLA-A, HLA-B, HLA-C, HLA-DMA, HLA-DMB, HLA-DOA, HLA-DPB1, HLA-DQA1, HLA-DQA2, HLA-DQB1, HLA-DQB2, HLA-DRB1, HLA-P, HMGA1, HMGA2, HMGB1, HMGCR, HMOX1, HNF1A, HNF1B, HNF4A, HNF4G, HNP1, HOOK2, HOPX,
HP, HPGDS, HPSE, HRC, HRH1, HS6ST1, HS6ST3, HSD11B1, HSD11B2, HSD17B6, HSD17B7, HSF1, HSP90AA1, HSP90B2P, HSPA14, HSPA1A, HSPA1B, HSPA2, HSPA4, HSPA5, HSPB1, HSPB2, HSPB3, HSPD1, HTC2,
HTR2A, HTR2C, HYOU1, IAPP, IARS1, ICA1, ICAM1, ICOS, ID3, IDDM17, IDDM7, IDE, IER3IP1, IFI30, IFIH1, IFNA1, IFNA13, IFNG, IFNL3, IGAN1, IGF1, IGF1R, IGF2, IGF2BP2, IGF2R,
IGFBP1, IGFBP2, IGFBP3, IGFBP5, IGFBP7, IGH, IL10, IL11, IL12B, IL13, IL17A, IL17B, IL17C, IL17D, IL17F, IL18, IL1A, IL1B, IL1R1, IL1RN, IL2, IL20, IL21, IL22, IL23A,
IL25, IL27, IL2RA, IL2RB, IL3, IL4, IL4R, IL6, IL6R, IL7, IMMT, IMPDH2, INPP5F, INPPL1, INS, INS-IGF2, INSIG2, INSL3, INSM2, INSR, IRAK1, IRS1, IRS2, IRS4, ISG20,
ISL1, ISYNA1, ITGAM, ITGAX, ITGB2, ITGB7, ITPK1, ITPR1, ITPR3, JAG1, JAK1, JAZF1, JPH3, KAT2B, KCNA3, KCNA5, KCNE1, KCNJ1, KCNJ11, KCNJ5, KCNJ9, KCNMA1, KCNQ1, KCNQ1OT1, KDR,
KDSR, KEAP1, KHSRP, KIF1A, KIF28P, KIF2A, KIF2C, KIF5B, KIR2DL2, KIR2DL3, KIR2DS2, KIR3DL1, KITLG, KL, KLB, KLF11, KLF14, KLF2, KLF6, KLHL20, KLK1, KLK2, KLRC4-KLRK1, KLRK1, KMT2D,
KMT5AP1, KNG1, KRAS, KRT16, KRT20, LAD1, LAMC3, LARS1, LARS2, LBX1, LCK, LCN2, LCP1, LDLR, LEP, LEPR, LETM1, LGALS1, LGALS3, LHX1, LIAS, LIF, LIG4, LILRB1, LIN28A,
LIN28B, LINC01150, LINC01194, LIPC, LIPG, LITAF, LMNA, LNPEP, LOC102723407, LOC102724197, LOC102724560, LOC105369230, LONP1, LPA, LPIN2, LPL, LRP2, LRP5, LTA, LTBR, LYPLA1, LYZ, LYZL1, MADD, MAF,
MAFA, MAFD2, MALAT1, MAML3, MAOA, MAP3K5, MAP4K4, MAP6, MAPK1, MAPK14, MAPK3, MAPK7, MAPK8, MAPK8IP1, MAPT, MAS1, MAS1L, MAT2B, MBL2, MBL3P, MBNL1, MBNL2, MBOAT4, MC3R, MC4R,
MCL1, MDM2, MDM4, MEF2A, MEN1, MEST, MGAM, MGP, MICA, MICE, MIF, MIOX, MIP, MIR107, MIR126, MIR130A, MIR130B, MIR132, MIR134, MIR142, MIR143, MIR145, MIR146A, MIR150, MIR155,
MIR15A, MIR184, MIR185, MIR195, MIR199A1, MIR199A2, MIR200B, MIR204, MIR206, MIR21, MIR22, MIR222, MIR223, MIR23B, MIR24-1, MIR27B, MIR29A, MIR29B1, MIR29B2, MIR30D, MIR320A, MIR338, MIR34A, MIR375, MIR410,
MIR486-1, MIR499A, MIR503, MIR93, MKKS, MLXIPL, MMEL1, MMP1, MMP14, MMP2, MMP24, MMP3, MMP8, MMP9, MMRN1, MNAT1, MNX1, MOK, MPO, MRPS30, MRPS31, MS4A1, MSC, MSH3, MT-ATP6,
MT-ATP8, MT-CO1, MT-CO2, MT-CO3, MT-CYB, MT-ND1, MT-ND5, MT-ND6, MT-TC, MT-TE, MT-TF, MT-TK, MT-TL1, MT-TQ, MT-TS1, MT-TS2, MT-TV, MT-TW, MT1A, MT1E, MT2A, MTG1, MTHFR, MTNR1B, MTOR,
MTPAP, MTR, MTTP, MUC16, MUL1, MUSK, MUTYH, MVD, MVP, MYC, MYDGF, MYF6, MYH9, MYL2, MYO16, MYSM1, MZB1, NAMPT, NAT2, NBR1, NCF1, NDUFS7, NEGR1, NEK6, NELFE,
NEUROD1, NEUROD4, NEUROG3, NFATC2, NFATC3, NFATC4, NFE2, NFE2L2, NFKB1, NGF, NGFR, NHS, NIDDM2, NIF3L1, NLRP3, NME1, NME1-NME2, NME2, NOD1, NOD2, NOS1, NOS1AP, NOS2, NOS3, NOTCH1,
NOTCH2, NOX1, NOX4, NOX5, NPC1L1, NPHS2, NPPA, NPY, NPY5R, NQO1, NR0B2, NR1H4, NR1I2, NR1I3, NR2C2, NR3C1, NR3C2, NR4A3, NR5A2, NRF1, NSA2, NT5C3A, NTF3, NTN1, NTSR1,
NUCB2, ODF1, OGA, OGG1, OGT, OLR1, ONECUT1, OPRPN, OR10A4, OSBPL11, OSCAR, P2RX3, P2RX7, P2RY1, P2RY12, P4HB, PADI1, PADI4, PAEP, PAPOLA, PAPPA, PARP1, PASK, PAX4, PAX6,
PBX1, PC, PCBD1, PCIF1, PCK1, PCK2, PCMT1, PCNA, PCNT, PCSK1, PCSK2, PCSK9, PCYT1A, PDAP1, PDE11A, PDE4D, PDE5A, PDE8B, PDHX, PDIA2, PDK4, PDX1, PEA15, PEMT, PER1,
PER3, PEX1, PEX6, PGC, PGF, PGM1, PGR-AS1, PHACTR1, PHB1, PHB2, PIK3CA, PIK3CB, PIK3CD, PIK3CG, PIK3R1, PIK3R4, PIM1, PIN1, PINK1, PKD1, PKLR, PKNOX1, PLA2G1B, PLA2G2A, PLA2G6,
PLA2G7, PLAC8, PLAGL1, PLB1, PLCG1, PLEKHH2, PLF, PLG, PLIN1, PLN, PLTP, PLXDC2, PLXNB1, PMP22, PNPLA2, PNPLA3, POLD1, POLDIP2, POLK, POMC, POMGNT1, PON1, PON2, POR, POTEF,
PPARA, PPARD, PPARG, PPARGC1A, PPARGC1B, PPIA, PPID, PPIF, PPIG, PPP1R15B, PPP1R3A, PPP1R3B, PPP1R3C, PRDX4, PRF1, PRH2, PRKAA1, PRKAA2, PRKAB1, PRKACA, PRKAG2, PRKAR1A, PRKCA, PRKCB, PRKCD,
PRKN, PRKRA, PRL, PROM1, PROX1, PRSS1, PRSS27, PRSS8, PSEN2, PSIP1, PSMA6, PSMD10, PSMD9, PTEN, PTGDS, PTGIS, PTGS1, PTGS2, PTH, PTHLH, PTK2B, PTPN1, PTPN2, PTPN22, PTPN6,
PTPRD, PTPRN, PTPRN2, PTPRT, PTPRU, PTTG1, PVT1, PXDN, RAB38, RAC1, RACK1, RAD1, RAF1, RAG2, RALBP1, RAN, RANP1, RAPGEF5, RAPSN, RASD1, RBBP6, RBM45, RBP4, REG1A, REG3A,
RELA, REM1, REN, RENBP, RETN, RFC2, RFT1, RFX6, RHD, RHEB, RIMS2, RIPK1, RMI2, RN7SL263P, RNASE3, RNASEK, RNF19A, RNF213, RNU1-1, RNU1-4, ROCK1, RORC, ROS1, RPAIN, RPL14,
RPL36A, RPS6, RPS6KA6, RXRG, RYR2, S100A1, S100A10, S100A12, S100A8, S100A9, S100B, SACM1L, SARS2, SCAF4, SCARB1, SCD, SCG2, SDCCAG8, SDHC, SDS, SEC61A1, SELE, SELENOP, SELENOS, SELL,
SELP, SELPLG, SEMA3A, SEMA4D, SEMA5B, SEMA6A, SERPINA1, SERPINA13P, SERPINA3, SERPINB1, SERPINB2, SERPINC1, SERPINE1, SERPINF1, SESN2, SETD7, SFRP5, SGK1, SGSM3, SH2B3, SH3BP1, SHBG, SHC1, SHH, SI,
SIGLEC7, SIK1, SIK3, SIRT1, SIRT2, SLC10A2, SLC11A1, SLC12A3, SLC12A9, SLC14A1, SLC16A11, SLC17A5, SLC18A2, SLC19A2, SLC22A1, SLC22A12, SLC25A20, SLC25A3, SLC26A3, SLC26A9, SLC27A2, SLC29A1, SLC29A3, SLC2A1, SLC2A10,
SLC2A12, SLC2A2, SLC2A4, SLC2A9, SLC30A10, SLC30A3, SLC30A8, SLC33A1, SLC35G1, SLC37A4, SLC47A1, SLC52A1, SLC5A1, SLC5A11, SLC5A2, SLC5A3, SLC5A4, SLC6A2, SLC6A4, SLC7A2, SLC7A9, SLC8A1, SLC9A1, SLC9A3, SLMAP,
SMAD2, SMARCA4, SMPD1, SNAP25, SNED1, SNRNP70, SOAT1, SOCS1, SOCS3, SOD1, SOD2, SORBS1, SORCS1, SORD, SORL1, SORT1, SOS1, SOST, SOSTDC1, SOX13, SOX9, SPARC, SPINK1, SPP1, SPRED1,
SPRR2A, SRD5A2, SREBF1, SREBF2, SRR, SRY, SST, ST3GAL4, ST8SIA4, STAT1, STAT3, STAT5A, STAT5B, STK11, STUB1, STX1A, STX4, STXBP1, STYX, SUCLA2, SUCNR1, SUGP1, SULT1A1, SUMO4, SUV39H1,
SYP, SYT1, SYT5, TAC1, TAF5L, TAGLN, TAGLN2, TALDO1, TAS2R38, TBPL2, TCERG1L, TCF19, TCF7, TCF7L2, TEK, TERT, TFAM, TFB1M, TFE3, TGFB1, TGFB3, TGFBI, TGFBR1, TGM2, TH,
THADA, THBS1, THBS2, THEM4, TIMD4, TIMM44, TIMP1, TIMP2, TIMP3, TIMP4, TIPARP, TKT, TLE1, TLR2, TLR3, TLR4, TLR5, TLR9, TM7SF2, TMBIM4, TMEFF2, TMEM18, TMSB4X, TNDM, TNF,
TNFAIP3, TNFRSF11B, TNFRSF1A, TNFRSF1B, TNFRSF6B, TNFRSF9, TNFSF10, TNFSF11, TNFSF14, TNFSF15, TNMD, TOMM40, TOR1A, TP53, TPCN2, TPD52, TPGS2, TPO, TRAF3IP2, TRBV20OR9-2, TRBV7-8, TRE-TTC3-1, TREH, TRIB3, TRIM63,
TRMT10A, TRPA1, TRPC6, TRPM2, TRPM2-AS, TRPM6, TRPM7, TRPV1, TRPV4, TRPV5, TSC1, TSC2, TSPAN8, TSPO, TTN, TUBB4B, TUSC2, TXN, TXN2, TXNDC5, TXNIP, TXNRD1, TXNRD3, UBASH3A, UBD,
UBL5, UBR1, UCHL1, UCN, UCN3, UCP1, UCP2, UCP3, UGT1A, UGT2B7, UMOD, UNC13A, USF1, USP8, UTS2, VAMP2, VAMP4, VCAM1, VDR, VEGFA, VEGFC, VGF, VHL, VPS13C, VPS51,
VTCN1, VWA2, VWF, WASF1, WASF3, WDHD1, WDR36, WFS1, WIF1, WNK1, WRN, XIAP, XRCC1, XRCC4, YWHAZ, YY1, ZACN, ZBTB7C, ZC3H12A, ZCCHC8, ZEB1, ZFAND3, ZFHX3, ZFP36, ZFP57,
ZGLP1, ZGPAT, ZKSCAN7, ZNF300, ZNF410

Gene set: Diabetes Mellitus
